Organism: Homo sapiens
Source: Enrichr library Tabula Sapiens
Set type: marker genes of a cell type
Resource: https://tabula-sapiens-portal.ds.czbiohub.org/

Genes (100):
- ACTG1 (actin gamma 1)
- ADGRF5 (adhesion G protein-coupled receptor F5)
- ADIRF (adipogenesis regulatory factor)
- ARHGAP29 (Rho GTPase activating protein 29)
- B2M (beta-2-microglobulin)
- CALCRL (calcitonin receptor like receptor)
- CALM1 (calmodulin 1)
- CAV1 (caveolin 1)
- CAVIN2 (caveolae associated protein 2)
- CD59 (CD59 molecule (CD59 blood group))
- CEBPD (CCAAT enhancer binding protein delta)
- CLDN5 (claudin 5)
- DDX5 (DEAD-box helicase 5)
- EEF1A1 (eukaryotic translation elongation factor 1 alpha 1)
- EGFL7 (EGF like domain multiple 7)
- EIF1 (eukaryotic translation initiation factor 1)
- EPAS1 (endothelial PAS domain protein 1)
- F8 (coagulation factor VIII)
- FAM107A (family with sequence similarity 107 member A)
- FAU (FAU ubiquitin like and ribosomal protein S30 fusion)
- FCN3 (ficolin 3)
- FTH1 (ferritin heavy chain 1)
- FTL (ferritin light chain)
- GADD45B (growth arrest and DNA damage inducible beta)
- GNG11 (G protein subunit gamma 11)
- H3-3A (H3.3 histone A)
- H3-3B (H3.3 histone B)
- HBB (hemoglobin subunit beta)
- HLA-A (major histocompatibility complex, class I, A)
- HLA-B (major histocompatibility complex, class I, B)
- HLA-C (major histocompatibility complex, class I, C)
- HLA-E (major histocompatibility complex, class I, E)
- HYAL2 (hyaluronidase 2)
- ID1 (inhibitor of DNA binding 1)
- IER2 (immediate early response 2)
- IFI27 (interferon alpha inducible protein 27)
- IFITM2 (interferon induced transmembrane protein 2)
- IFITM3 (interferon induced transmembrane protein 3)
- IFNGR1 (interferon gamma receptor 1)
- ITM2B (integral membrane protein 2B)
- KLF2 (KLF transcription factor 2)
- LRRC32 (leucine rich repeat containing 32)
- LY6E (lymphocyte antigen 6 family member E)
- MT-ATP6 (mitochondrially encoded ATP synthase 6)
- MT-CO1 (mitochondrially encoded cytochrome c oxidase I)
- MT-CO2 (mitochondrially encoded cytochrome c oxidase II)
- MT-CO3 (mitochondrially encoded cytochrome c oxidase III)
- MT-CYB (mitochondrially encoded cytochrome b)
- MT-ND2 (mitochondrially encoded NADH dehydrogenase 2)
- MT-ND3 (mitochondrially encoded NADH dehydrogenase 3)
- MT-ND4 (mitochondrially encoded NADH dehydrogenase 4)
- MT-ND5 (mitochondrially encoded NADH dehydrogenase 5)
- MT1E (metallothionein 1E)
- MT1M (metallothionein 1M)
- MT1X (metallothionein 1X)
- MT2A (metallothionein 2A)
- MYL12A (myosin light chain 12A)
- MYL12B (myosin light chain 12B)
- MYL6 (myosin light chain 6)
- NHERF2 (NHERF family PDZ scaffold protein 2)
- PECAM1 (platelet and endothelial cell adhesion molecule 1)
- PTMA (prothymosin alpha)
- RAMP2 (receptor activity modifying protein 2)
- RGCC (regulator of cell cycle)
- RNASE1 (ribonuclease A family member 1, pancreatic)
- RPL11 (ribosomal protein L11)
- RPL28 (ribosomal protein L28)
- RPL30 (ribosomal protein L30)
- RPL32 (ribosomal protein L32)
- RPL34 (ribosomal protein L34)
- RPL41 (ribosomal protein L41)
- RPLP1 (ribosomal protein lateral stalk subunit P1)
- RPS14 (ribosomal protein S14)
- RPS18 (ribosomal protein S18)
- RPS23 (ribosomal protein S23)
- RPS27 (ribosomal protein S27)
- RPS27A (ribosomal protein S27a)
- RPS28 (ribosomal protein S28)
- RPS4X (ribosomal protein S4 X-linked)
- RPS8 (ribosomal protein S8)
- RTN4 (reticulon 4)
- S100A10 (S100 calcium binding protein A10)
- S100A6 (S100 calcium binding protein A6)
- SLC6A4 (solute carrier family 6 member 4)
- SOCS3 (suppressor of cytokine signaling 3)
- SPARC (secreted protein acidic and cysteine rich)
- SPARCL1 (SPARC like 1)
- STOM (stomatin)
- TFPI (tissue factor pathway inhibitor)
- THBD (thrombomodulin)
- TIMP3 (TIMP metallopeptidase inhibitor 3)
- TM4SF1 (transmembrane 4 L six family member 1)
- TMSB10 (thymosin beta 10)
- TMSB4X (thymosin beta 4 X-linked)
- TPT1 (tumor protein, translationally-controlled 1)
- TXNIP (thioredoxin interacting protein)
- VIM (vimentin)
- VWF (von Willebrand factor)
- ZFP36 (ZFP36 zinc finger CCCH-type)
- ZFP36L1 (ZFP36 like 1 zinc finger CCCH-type)

Set: Lung-capillary Endothelial Cell
